GO term: MAP kinase kinase kinase activity
Species: Mus musculus
Database: Gene Ontology annotations
Description: Catalysis of the phosphorylation and activation of a MAP kinase kinase; each MAP kinase kinase can be phosphorylated by any of several MAP kinase kinase kinases.
Identifier: GO:0004709
Synonyms: MAPK/ERK kinase kinase activity; MEKK activity
Parent terms: is a protein serine/threonine kinase activity
Child terms with annotated genes: JUN kinase kinase kinase activity (10)
Aspect: molecular function
Evidence codes: IBA biological aspect of ancestor; IDA direct assay; IEA electronic annotation; IMP mutant phenotype; ISO sequence orthology; ISS sequence or structural similarity

Genes annotated directly (10):
- Araf (Araf proto-oncogene, serine/threonine kinase): enables, IBA; ISO; IEA
- Braf (B-Raf proto-oncogene, serine/threonine kinase): enables, IBA; ISO
- Map3k15 (mitogen-activated protein kinase kinase kinase 15): enables, IEA; ISS; IBA; ISO
- Map3k20 (mitogen-activated protein kinase kinase kinase 20): enables, IDA PMID:11042189; IEA; IBA; ISO
- Map3k5 (mitogen-activated protein kinase kinase kinase 5): enables, IDA PMID:18948261; IEA; IBA; ISO
- Map3k6 (mitogen-activated protein kinase kinase kinase 6): enables, IEA; IBA; ISO
- Map3k7 (mitogen-activated protein kinase kinase kinase 7): enables, IEA; ISS; IBA; ISO
- Mos (Mos proto-oncogene, serine/threonine kinase): enables, ISS
- Raf1 (Raf1 proto-oncogene, serine/threonine kinase): enables, IDA PMID:12354753; IDA (directly positively regulates MAP kinase kinase activity) PMID:1322500; IMP (part of MAPK cascade; part of ERBB signaling pathway) PMID:8702681; IBA; 1 more
- Taok2 (TAO kinase 2): enables, ISO

Genes annotated directly: enables, IEA; ISO (7):
Lrrk2, Map3k1, Map3k11, Map3k13, Map3k2, Map3k4, Map3k8

Genes annotated directly: enables, IEA (6):
- Map3k10 (mitogen-activated protein kinase kinase kinase 10)
- Map3k12 (mitogen-activated protein kinase kinase kinase 12)
- Map3k14 (mitogen-activated protein kinase kinase kinase 14)
- Map3k21 (mitogen-activated protein kinase kinase kinase 21)
- Map3k3 (mitogen-activated protein kinase kinase kinase 3)
- Map3k9 (mitogen-activated protein kinase kinase kinase 9)

Further genes annotated to more specific terms (2):
Ripk1, Ripk2
